Regulation of Macroautophagy (GO:0016241)
Homo sapiens, Enrichr library GO Biological Process 2026

Set type: genes annotated to a Gene Ontology biological process
Resource: http://www.geneontology.org/

Genes (113):
- SREBF2 (sterol regulatory element binding transcription factor 2)
- FKBP8 (FKBP prolyl isomerase 8)
- PARL (presenilin associated rhomboid like)
- TBK1 (TANK binding kinase 1)
- C9orf72 (C9orf72-SMCR8 complex subunit)
- PAFAH1B2 (platelet activating factor acetylhydrolase 1b catalytic subunit 2)
- NEDD4 (NEDD4 E3 ubiquitin protein ligase)
- GNAI3 (G protein subunit alpha i3)
- PINK1 (PTEN induced kinase 1)
- FZD5 (frizzled class receptor 5)
- IKBKG (inhibitor of nuclear factor kappa B kinase regulatory subunit gamma)
- BNIP3L (BCL2 interacting protein 3 like)
- ATP6V1H (ATPase H+ transporting V1 subunit H)
- ATP6V0A1 (ATPase H+ transporting V0 subunit a1)
- CAPN1 (calpain 1)
- RUFY4 (RUN and FYVE domain containing 4)
- RHEB (Ras homolog, mTORC1 binding)
- GAPDH (glyceraldehyde-3-phosphate dehydrogenase)
- PRKACA (protein kinase cAMP-activated catalytic subunit alpha)
- DNM1L (dynamin 1L)
- GPSM1 (G protein signaling modulator 1)
- PIK3R4 (phosphoinositide-3-kinase regulatory subunit 4)
- TSC2 (TSC complex subunit 2)
- AKT1 (AKT serine/threonine kinase 1)
- UBQLN1 (ubiquilin 1)
- SIRT1 (sirtuin 1)
- SKP1 (S-phase kinase associated protein 1)
- CDK5R1 (cyclin dependent kinase 5 regulatory subunit 1)
- CASP3 (caspase 3)
- BECN1 (beclin 1)
- TBC1D25 (TBC1 domain family member 25)
- ATP6V1A (ATPase H+ transporting V1 subunit A)
- GSK3A (glycogen synthase kinase 3 alpha)
- FBXL4 (F-box and leucine rich repeat protein 4)
- SNX32 (sorting nexin 32)
- RBX1 (ring-box 1)
- STING1 (stimulator of interferon response cGAMP interactor 1)
- ATP6V1E1 (ATPase H+ transporting V1 subunit E1)
- ATP6V0D1 (ATPase H+ transporting V0 subunit d1)
- ATP6V1C2 (ATPase H+ transporting V1 subunit C2)
- ATP6V1G2 (ATPase H+ transporting V1 subunit G2)
- VPS26B (VPS26 retromer complex component B)
- BNIP3 (BCL2 interacting protein 3)
- ATP13A2 (ATPase cation transporting 13A2)
- ATG14 (autophagy related 14)
- MAPK8 (mitogen-activated protein kinase 8)
- PIK3CA (phosphatidylinositol-4,5-bisphosphate 3-kinase catalytic subunit alpha)
- USP36 (ubiquitin specific peptidase 36)
- DCN (decorin)
- VPS35 (VPS35 retromer complex component)
- EXOC1 (exocyst complex component 1)
- ATG5 (autophagy related 5)
- MTOR (mechanistic target of rapamycin kinase)
- SCOC (short coiled-coil protein)
- ATP6V0E2 (ATPase H+ transporting V0 subunit e2)
- SH3GLB1 (SH3 domain containing GRB2 like, endophilin B1)
- ULK1 (unc-51 like autophagy activating kinase 1)
- FBXW7 (F-box and WD repeat domain containing 7)
- CDK5 (cyclin dependent kinase 5)
- ATG12 (autophagy related 12)
- MTMR8 (myotubularin related protein 8)
- LZTS1 (leucine zipper tumor suppressor 1)
- TECPR1 (tectonin beta-propeller repeat containing 1)
- GBA1 (glucosylceramidase beta 1)
- ERN1 (endoplasmic reticulum to nucleus signaling 1)
- QSOX1 (quiescin sulfhydryl oxidase 1)
- TRIM13 (tripartite motif containing 13)
- KDR (kinase insert domain receptor)
- CLN3 (CLN3 lysosomal/endosomal transmembrane protein, battenin)
- EXOC7 (exocyst complex component 7)
- UBQLN2 (ubiquilin 2)
- ATP6V1E2 (ATPase H+ transporting V1 subunit E2)
- LARP1 (La ribonucleoprotein 1, translational regulator)
- WDR24 (WD repeat domain 24)
- EXOC8 (exocyst complex component 8)
- PRKAA2 (protein kinase AMP-activated catalytic subunit alpha 2)
- IL4 (interleukin 4)
- WAC (WW domain containing adaptor with coiled-coil)
- CLEC16A (C-type lectin domain containing 16A)
- ATP6V0A2 (ATPase H+ transporting V0 subunit a2)
- ATP6V1C1 (ATPase H+ transporting V1 subunit C1)
- SUPT5H (SPT5 homolog, DSIF elongation factor subunit)
- LACRT (lacritin)
- EPM2A (EPM2A glucan phosphatase, laforin)
- SESN2 (sestrin 2)
- ATP6V0D2 (ATPase H+ transporting V0 subunit d2)
- NRBP2 (nuclear receptor binding protein 2)
- ATP6V0E1 (ATPase H+ transporting V0 subunit e1)
- VPS26A (VPS26 retromer complex component A)
- ATP6V0B (ATPase H+ transporting V0 subunit b)
- ATP6V0C (ATPase H+ transporting V0 subunit c)
- SNX6 (sorting nexin 6)
- PIK3C3 (phosphatidylinositol 3-kinase catalytic subunit type 3)
- SESN3 (sestrin 3)
- SESN1 (sestrin 1)
- ATP6V1B1 (ATPase H+ transporting V1 subunit B1)
- FBXO2 (F-box protein 2)
- SREBF1 (sterol regulatory element binding transcription factor 1)
- ATP6V1G1 (ATPase H+ transporting V1 subunit G1)
- TSC1 (TSC complex subunit 1)
- PSMD14 (proteasome 26S subunit, non-ATPase 14)
- ATP6V1B2 (ATPase H+ transporting V1 subunit B2)
- LRRK2 (leucine rich repeat kinase 2)
- UCHL1 (ubiquitin C-terminal hydrolase L1)
- CUL1 (cullin 1)
- MAP3K7 (mitogen-activated protein kinase kinase kinase 7)
- CSNK2A2 (casein kinase 2 alpha 2)
- SNX5 (sorting nexin 5)
- ATP6V1D (ATPase H+ transporting V1 subunit D)
- HDAC6 (histone deacetylase 6)
- SMCR8 (SMCR8-C9orf72 complex subunit)
- CAPNS1 (calpain small subunit 1)
- EXOC4 (exocyst complex component 4)
